GOMF_3_OVERHANG_SINGLE_STRANDED_DNA_ENDONUCLEASE_ACTIVITY
Homo sapiens, MSigDB 2026.2.Hs, GO molecular function

3' overhang single-stranded DNA endonuclease activity

Exact source: GO:1990599

Members (5):
- ASTE1 (asteroid structure-specific endonuclease 1)
- ERCC1 (ERCC excision repair 1, endonuclease non-catalytic subunit)
- ERCC4 (ERCC excision repair 4, endonuclease catalytic subunit)
- SND1 (staphylococcal nuclease and tudor domain containing 1)
- XRCC1 (X-ray repair cross complementing 1)
